Organism: Mus musculus
Source: miEAA, miRTarBase mature

microRNAs (2):
- mmu-miR-26a-5p
- mmu-miR-19b-3p

microRNA set: Tbc1d23
